# attention deficit hyperactivity disorder

Organism: Homo sapiens
Source: Harmonizome dataset DISEASES Experimental Gene-Disease Association Evidence Scores
Set type: disease
Association: gene-disease associations by integrating evidence from experimental studies
Measurement: genetic association by data aggregation from genome-wide association and other genetic association studies

A specific developmental disorder that is characterized by co-existence of attentional problems and hyperactivity, with each behavior occurring infrequently alone and symptoms starting before seven years of age. (Human Disease Ontology, DOID_1094)

Genes (121):
NUCLEOLIN, KIF16B, MOBP, GPC6, CABP5, ELSPBP1, PAX5, AK8, BZW1, PISD, PRR14L, LUZP2, RXRA, AKR1C4, COL1A2, ITGA11, ITGAE, ASTN2, CNTN4, MAP3K7, ZNF365, DEPDC5, CSMD2, MIR99AHG, EMP2,
PTHLH, ATP2C2, PIWIL4, MAN2A2, RNF144B, SEM1, GRM5, FERMT3, CEP112, LPL, RDH10, TUSC3, MTA3, SLCO4C1, MAP1B, DNM1, IMMP2L, BMPR1B, ZNF385D, SLC46A3, TLL2, KIF6, TMX3, TENT4A, TFEB,
ADH1B, CHCHD2P9, SLCO3A1, TAFA3, CHMP7, ZNF423, NCKAP5, EIF6, STIP1, LRRC7, NAV2, TRPT1, MMP24, CFAP43, MEIS2, IL16, CNOT10, UNC5B, UGT1A3, GRIK1, HAS3, DMRT2, SMIM21, KCNJ3, CLYBL,
ISX, TYRP1, NT5DC3, CREB5, SUPT3H, LINC02869, DEPDC1, ARSB, LINC00595, MFHAS1, SLC9A9, SLC6A1, FOXP1, LINC02907, CDH13, BCL11A, SYT4, PRMT6, PPM1K, GRIK4, SULF2, PIH2, ZNF805, TRIQK, RIT1,
CRYGC, ADAMTS2, FHIT, ELOVL6, ZNF544, REEP5, EREG, CDC42EP3, NOS1, MYT1L, WT1-AS, SEMA3A, TSHZ2, TRA2B, ENTREP2, NAPRT, LPCAT3, DPP10, ZBTB16, CNR1, ZMAT4
